GO term: positive regulation of gastro-intestinal system smooth muscle contraction
Species: Gallus gallus
Database: Gene Ontology annotations
Description: Any process that activates or increases the frequency, rate or extent of gastro-intestinal system smooth muscle contraction.
Identifier: GO:1904306
Synonyms: up regulation of gastro-intestinal system smooth muscle contraction; up-regulation of gastro-intestinal system smooth muscle contraction; upregulation of gastro-intestinal system smooth muscle contraction
Parent terms: is a positive regulation of smooth muscle contraction; is a regulation of gastro-intestinal system smooth muscle contraction
Regulates: positively regulates gastro-intestinal system smooth muscle contraction
Aspect: biological process
Evidence codes: IBA biological aspect of ancestor; IEA electronic annotation

Genes annotated directly (1):
- SPX (spexin hormone): involved in, IBA; IEA
